Organism: Homo sapiens
Source: Enrichr library Rummagene signatures
Set type: gene sets mined from supplementary tables of open-access papers
Resource: https://rummagene.com/

Labelled up (991):
A4GALT, AAMDC, ABCA4, ABCA5, ABCC5, ABCD1, ABHD16B, ABHD4, ABTB1, ACCS, ACE2, ACER2, ACHE, ACKR3, ACP3, ACSS1, ACYP2, ADAMTSL4, ADAMTSL5, ADARB1, ADCY9, ADPRH, ADPRHL1, ADRA2C, AGFG2,
AGXT, AHNAK2, AHRR, AJM1, AKAP12, ALCAM, ALDH3A1, ALDH3B1, ALDH3B2, ALDH4A1, ALDH5A1, ALDOC, ALPG, ALPI, ALPP, AMN, AMOT, AMOTL2, AMT, ANG, ANKRD13A, ANKRD33B, ANXA6, ANXA8, ANXA8L1,
AOPEP, APBB2, APH1B, APOBEC3B, APOBEC3D, APOBEC3F, APOBEC3G, APOBEC3H, APOD, APOL1, APOL2, APOL6, AQP3, ARHGAP18, ARHGAP4, ARHGEF17, ARHGEF37, ARID5B, ARL15, ARL4D, ARMCX3, ARRDC3, ARSA, ASAH1, ASAP3,
ASS1, ATF3, ATG9B, ATP1B1, ATP6V0A4, ATP6V1B1, ATP6V1C2, ATP6V1E1, ATP7B, ATP8B1, ATP9A, B4GALNT3, BAG1, BAMBI, BCAM, BCAS1, BCL2L11, BCL6, BEX1, BEX2, BEX3, BFSP1, BICDL1, BLNK, BLVRB,
BMF, BMI1, BNIPL, BPGM, BRICD5, BSDC1, BTC, BTG1, BTG2, BTNL9, C1GALT1C1, C1QL1, C1R, C1RL, C1S, C2CD3, CAB39L, CALCOCO1, CALD1, CAPN5, CBLN3, CCDC28A, CCDC80, CCL28, CCN2,
CCNG2, CD24, CD47, CD55, CD59, CD82, CDA, CDC42EP2, CDC42EP3, CDKL5, CDKN2A, CDKN2B, CDR2L, CEACAM21, CEBPA, CEBPD, CELSR3, CERCAM, CERS4, CES2, CES4A, CGB1, CGB2, CGB3, CGB5,
CGB7, CGB8, CGN, CHD6, CHMP1B, CHPF, CHRD, CILK1, CITED2, CITED4, CLCNKA, CLCNKB, CLDN1, CLDN23, CLDN3, CLDN4, CLEC7A, CLIC3, CLIC5, CLIP2, CLIP3, CLIP4, CLN3, CLSTN3, CLU,
CMKLR2, CNFN, CNGB1, COL12A1, COMMD3-BMI1, CPM, CPNE8, CPT1B, CRAT, CREB3L2, CREBRF, CRELD1, CRIM1, CRIP1, CRIP2, CROT, CRTAP, CRY1, CRYAB, CSF2RB, CSPG4, CTF1, CTIF, CTSF, CTSH,
CUL7, CXCL17, CYB5R1, CYB5R2, CYBRD1, CYP1A1, CYP26A1, CYP2J2, CYP4B1, CYP4F3, CYRIA, DAB2, DAG1, DAP, DAPK1, DAPP1, DBP, DCAF6, DCLK2, DEGS1, DEGS2, DEPP1, DGAT2, DHX58, DIRAS2,
DKK3, DLC1, DNAJB2, DNAJB9, DNAJC4, DOCK11, DOK4, DRAM1, DTD2, DTX4, DUSP1, DUSP16, DUSP9, ECH1, EDN1, EDNRB, EEIG1, EFHD1, EFNA1, EFS, EID3, EIF4A2, ELF3, ELOVL3, EME2,
ENPP4, ENPP5, ENTPD8, EPB41L5, EPOR, EPS8L1, ERBB3, ESPN, EVA1B, EXPH5, F11R, FADS2, FADS3, FAM107B, FAM229A, FAM53B, FAM78A, FARP1, FBLN1, FBLN5, FBXL8, FBXO2, FBXO32, FBXO44, FCHSD1,
FEZ2, FGD3, FGF18, FGFBP1, FHDC1, FLVCR2, FNDC11, FOLR1, FOSL2, FOXB1, FOXN3, FOXN4, FOXO4, FOXO6, FSCN2, FSTL1, GAB1, GAB2, GAB4, GABARAPL1, GABARAPL3, GABRE, GADD45B, GALM, GARIN5A,
GASK1B, GATA2, GATA3, GATA6, GBP1, GBP2, GBP3, GCLC, GDF15, GDPD3, GDPD5, GGN, GGT1, GGT2P, GGT3P, GGT6, GGTLC1, GGTLC2, GGTLC3, GHDC, GIPR, GLB1, GLCCI1, GLI2, GLRX,
GLS, GNAI1, GOLGB1, GPHRA, GPHRB, GPLD1, GPNMB, GPR137B, GPR158, GPR176, GPRC5A, GPRC5C, GPRIN2, GPX3, GPX8, GRAMD2A, GRAMD2B, GREB1L, GRHL3, GRN, GRPR, GSTK1, GSTM3, GYS1, H1-2,
H2AC4, H2AC8, H2BC5, HACD4, HBP1, HCAR2, HCAR3, HCFC1R1, HDAC5, HEATR5A, HECA, HEG1, HELZ2, HERPUD1, HES2, HFE, HHIPL2, HIVEP1, HIVEP2, HMGCS1, HPS5, HPSE, HS6ST1, HSD17B14, HSPA2,
HSPB1, HSPB8, HTRA1, HUNK, ICAM1, ICAM5, ID2, IDUA, IFIT1, IFIT1B, IFIT2, IFITM1, IFITM2, IFITM3, IGBP1, IGBP1C, IGFBP3, IGFBP5, IGIP, IGSF23, IGSF9, IL11RA, IL17RC, IL17RE, IL1R1,
INAVA, ING4, INHA, INHBB, INO80B, INPP5J, INPPL1, IPMK, IQCN, IRF6, IRF9, IRX6, ISYNA1, ITM2B, ITPKC, ITPR2, JAK3, JDP2, JMY, JPH2, JSRP1, JUND, KANK1, KAZALD1, KCNC3,
KCNG1, KCNJ13, KCNK15, KCP, KIAA0513, KIFC2, KLC4, KLF4, KLF8, KLHL24, KLHL30, KLK10, KLK5, KLK7, KREMEN1, KRT13, KRT14, KRT16, KRT17, KRT4, KRT9, L1CAM, L3MBTL1, LAMB2, LAPTM4A,
LARGE2, LATS2, LBH, LCAT, LDAF1, LDB1, LDHD, LEMD1, LGALS9, LGALS9B, LGALS9C, LHB, LIFR, LIMA1, LIMK2, LIMS2, LMBRD1, LMO7, LMTK1, LMTK3, LOXL4, LPAR5, LRP1, LRP10, LRP11,
LRRC24, LRRC4B, LTB4R, LTB4R2, LTBP4, LTC4S, LYN, LYNX1, LYNX1-SLURP2, LYPD6B, LYRM9, LZTS2, MAB21L4, MAFB, MAGED1, MAGED2, MAGI1, MAN1A1, MAN1C1, MANBA, MAP1LC3B, MAP1LC3B2, MAP2, MAP3K8, MAPK4,
MAPK8IP3, MATN2, MBNL3, MBOAT1, MCEE, MDGA1, MDK, MEF2A, MEGF6, MEGF8, MEIS3, MEIS3P1, MEIS3P2, MEX3D, MFSD6, MIB2, MICALL1, MID1, MIEF2, MINDY2, MKRN2OS, MMP14, MMRN2, MNMIP1, MOSPD3,
MPZL1, MRAS, MSLN, MSMO1, MTFR1L, MTHFR, MUC1, MUC16, MXD4, MXI1, MYH14, MYH15, MYL12A, MYL12B, MYL9, MYO15B, MYO6, MYOZ1, NAP1L4, NAT1, NAT2, NATD1, NBEAL1, NCK2, NCKAP5L,
NDFIP2, NDRG1, NDRG2, NECAB3, NECTIN4, NEDD9, NEURL2, NFE2, NFKB2, NFKBIA, NFKBIZ, NISCH, NOP53, NOTCH1, NOXA1, NPAS1, NPC2, NPHP3, NPNT, NPTXR, NPY4R, NPY4R2, NR3C1, NRCAM, NSF,
NT5E, NTF4, NTN4, NUCB1, NUPR1, NXNL2, NYNRIN, OBSL1, OCEL1, OGDHL, OLR1, OPHN1, OPLAH, OPN3, OPTN, ORAI3, OSBPL5, OSBPL7, OSR2, OTUD1, OVCH2, P2RX4, P2RX6, PALM3, PAQR6,
PAQR7, PARD6B, PARVA, PAX8, PBXIP1, PCMTD1, PCSK4, PCSK6, PCYOX1, PDCD4, PDE4DIP, PDE5A, PDE6G, PDGFD, PDGFRL, PDK4, PDLIM1, PDZK1, PDZK1IP1, PDZK1P1, PELI1, PELI3, PEX6, PGAM2, PGGHG,
PGPEP1, PHACTR2, PHYKPL, PIGZ, PIK3AP1, PIK3C2B, PIK3IP1, PINK1, PIP5K1B, PJA2, PKD1L2, PKD2, PLA2G2F, PLA2R1, PLCD3, PLCE1, PLD3, PLEKHA6, PLEKHB1, PLEKHF1, PLEKHG6, PLEKHH3, PLEKHO2, PLLP, PLPP1,
PLPP3, PLXNA1, PLXNB1, PMAIP1, PMEL, PNCK, PNPLA3, PNPLA7, PNRC1, PPM1D, PPM1H, PPM1L, PPME1, PPP1R15A, PPP2R3A, PRCP, PRDX6, PRICKLE1, PRICKLE4, PRKAR2B, PRKCH, PRR15, PRR15L, PRR16, PRRC1,
PRRG2, PRRT4, PRSS16, PRSS8, PSAPL1, PSCA, PTK6, PTPN14, PTPN21, PTPN6, PTPRU, PUS10, PVRIG, PYROXD2, QPRT, RAB11FIP4, RAB17, RAB40A, RAB40AL, RAB40B, RAB43, RAB5B, RABAC1, RABGAP1L, RAET1E,
RAET1G, RAET1L, RASGRF1, RASSF2, RASSF5, RBBP8NL, RCAN1, RERG, RETREG1, RGL1, RGL3, RGMA, RHBDF1, RHOB, RHOU, RHOV, RILPL2, RIMKLB, RIN2, RNASE4, RND3, RNF103, RNF144B, RNF146, RNF215,
RNF222, RNF224, RNF225, RSRP1, RTL8A, RTL8B, RTL8C, RTN2, RTN3, RWDD2A, RXYLT1, S100A4, SAA1, SAA2, SACK1E, SALL4, SAMD4A, SASH1, SAT1, SC5D, SCARA3, SCARB2, SCD, SCIN, SCRN2,
SCX, SDCBP2, SDSL, SEC24D, SEC31B, SECTM1, SELENOM, SELENOP, SEMA3C, SEMA3F, SEMA5A, SERINC2, SERINC5, SERPINB2, SERPING1, SESN1, SEZ6L2, SFN, SGSM1, SH2B2, SH3BGRL, SH3TC1, SH3YL1, SHC2, SHFL,
SHISA4, SKP2, SLC12A4, SLC15A2, SLC16A13, SLC16A4, SLC17A5, SLC19A2, SLC1A6, SLC22A23, SLC25A29, SLC25A42, SLC25A45, SLC26A1, SLC26A11, SLC26A2, SLC27A1, SLC28A3, SLC29A2, SLC2A10, SLC31A2, SLC34A3, SLC35A1, SLC35D1, SLC35E2A,
SLC35E2B, SLC38A9, SLC40A1, SLC41A1, SLC44A2, SLC46A3, SLC47A1, SLC47A2, SLC4A3, SLC4A8, SLC66A3, SLC6A12, SLC6A9, SLC7A6, SLC7A7, SLC7A8, SLC9A2, SLF2, SLPI, SMPD3, SMPDL3A, SNCG, SNTB1, SNX21, SOD3,
SOS2, SOX4, SP6, SPACA4, SPACA6, SPATA25, SPINT1, SPIRE2, SPP1, SPSB3, SQLE, SRMS, SSBP2, STARD13, STAT2, STAT3, STC1, STEAP4, STIM1, STK38, STK38L, STON1, STON1-GTF2A1L, STX7, STXBP6,
SUMF1, SUN1, SUSD6, SWAP70, SYNE2, SYNGR1, SYNPO, SYT17, SYT7, TAC3, TACC1, TACSTD2, TBC1D1, TBC1D17, TBC1D9, TBX2, TBX20, TCEAL8, TCEAL9, TCF7L1, TCN2, TCP11L1, TCP11L2, TENT5A, TENT5B,
TESK2, TFDP2, TGFB3, TGFBR3, TGM1, THBD, THBS3, THNSL2, TIMP2, TIMP3, TINCR, TJP3, TLE1, TLE2, TM4SF1, TM7SF2, TMEM132A, TMEM139, TMEM150A, TMEM178A, TMEM198, TMEM25, TMEM263, TMEM45A, TMEM52B,
TMEM74B, TMEM86A, TMEM86B, TMOD1, TMPRSS13, TMPRSS3, TMPRSS6, TMUB2, TNFAIP1, TNFSF12, TNFSF12-TNFSF13, TNFSF4, TNNC1, TNNT2, TNS1, TOM1, TOR1AIP2, TP53INP1, TP53INP2, TPPP3, TPRA1, TRAPPC6A, TRIM13, TRIM17, TRIM29,
TRIM38, TRPM4, TSC22D3, TSPAN10, TSSK3, TTC14, TTC7B, TTLL3, TUFT1, TUT7, TVP23B, TVP23C, TVP23C-CDRT4, U2AF1L4, UBA7, UBE2H, UBL3, UCP2, UCP3, ULK2, UPK2, UPK3B, USP11, USP2, USP43,
USP53, UST, VAMP1, VAMP5, VANGL2, VAV3, VGLL3, VGLL4, VIPR1, VLDLR, VPS18, VPS9D1, VSTM2L, VTN, WDR45, WFDC2, WIPI1, WNT10A, WNT6, WNT9A, WWC1, WWC2, XBP1, YIPF1, YPEL3,
YPEL5, ZBTB10, ZBTB18, ZBTB42, ZFAND5, ZFYVE1, ZHX2, ZNF219, ZNF358, ZNF362, ZNF385A, ZNF462, ZNF467, ZNF580, ZNF703, ZNF750

Gene set: PMC7714959-Table 1.xlsx-GSE153183 Up-Gene
Study: PMC7714959, GSE153183
